Organism: Homo sapiens
Source: Enrichr library Rummagene signatures
Set type: gene sets mined from supplementary tables of open-access papers
Resource: https://rummagene.com/

Labelled up (87):
- DENND2B (DENN domain containing 2B)
- PEDS1 (plasmanylethanolamine desaturase 1)
- PEDS1-UBE2V1 (PEDS1-UBE2V1 readthrough)
- SLC7A7 (solute carrier family 7 member 7)
- SLC7A9 (solute carrier family 7 member 9)
- SLPI (secretory leukocyte peptidase inhibitor)
- SMAD1 (SMAD family member 1)
- SMAD4 (SMAD family member 4)
- SMAD5 (SMAD family member 5)
- SMARCC1 (SWI/SNF related BAF chromatin remodeling complex subunit C1)
- SMG5 (SMG5 nonsense mediated mRNA decay factor)
- SMG6 (SMG6 nonsense mediated mRNA decay factor)
- SMO (smoothened, frizzled class receptor)
- SMOX (spermine oxidase)
- SMTN (smoothelin)
- SNX33 (sorting nexin 33)
- SORBS1 (sorbin and SH3 domain containing 1)
- SOWAHC (sosondowah ankyrin repeat domain family member C)
- SOX12 (SRY-box transcription factor 12)
- SOX9 (SRY-box transcription factor 9)
- SPAG9 (sperm associated antigen 9)
- SPARC (secreted protein acidic and cysteine rich)
- SPHK1 (sphingosine kinase 1)
- SPR (sepiapterin reductase)
- SQOR (sulfide quinone oxidoreductase)
- SQSTM1 (sequestosome 1)
- SRGAP1 (SLIT-ROBO Rho GTPase activating protein 1)
- SRRT (serrate, RNA effector molecule)
- SRSF4 (serine and arginine rich splicing factor 4)
- ST6GALNAC2 (ST6 N-acetylgalactosaminide alpha-2,6-sialyltransferase 2)
- STAB1 (stabilin 1)
- STAG2 (STAG2 cohesin complex component)
- STARD10 (StAR related lipid transfer domain containing 10)
- STARD3 (StAR related lipid transfer domain containing 3)
- STARD7 (StAR related lipid transfer domain containing 7)
- STARD8 (StAR related lipid transfer domain containing 8)
- STAT5B (signal transducer and activator of transcription 5B)
- STK11 (serine/threonine kinase 11)
- STK38 (serine/threonine kinase 38)
- STON1 (stonin 1)
- STON1-GTF2A1L (STON1-GTF2A1L readthrough)
- STXBP2 (syntaxin binding protein 2)
- STXBP4 (syntaxin binding protein 4)
- SYNGR2 (synaptogyrin 2)
- SYTL1 (synaptotagmin like 1)
- SYTL4 (synaptotagmin like 4)
- TAF4 (TATA-box binding protein associated factor 4)
- TAP1 (transporter 1, ATP binding cassette subfamily B member)
- TBC1D2B (TBC1 domain family member 2B)
- TBL1X (transducin beta like 1 X-linked)
- TBL1Y (transducin beta like 1 Y-linked)
- TBX3 (T-box transcription factor 3)
- TBX6 (T-box transcription factor 6)
- TCAP (titin-cap)
- TCF3 (transcription factor 3)
- TCF7 (transcription factor 7)
- TCF7L1 (transcription factor 7 like 1)
- TCIRG1 (T cell immune regulator 1, ATPase H+ transporting V0 subunit a3)
- TEAD2 (TEA domain transcription factor 2)
- TEAD4 (TEA domain transcription factor 4)
- TEP1 (telomerase associated protein 1)
- TFPI (tissue factor pathway inhibitor)
- TGFBI (transforming growth factor beta induced)
- TGFBR3 (transforming growth factor beta receptor 3)
- TGIF2 (TGFB induced factor homeobox 2)
- TIAL1 (TIA1 cytotoxic granule associated RNA binding protein like 1)
- TIMELESS (timeless circadian regulator)
- TIMP1 (TIMP metallopeptidase inhibitor 1)
- TK1 (thymidine kinase 1)
- TLR5 (toll like receptor 5)
- TMBIM1 (transmembrane BAX inhibitor motif containing 1)
- TMEM106A (transmembrane protein 106A)
- TMEM109 (transmembrane protein 109)
- TMEM119 (transmembrane protein 119)
- TMEM120A (transmembrane protein 120A)
- TMEM156 (transmembrane protein 156)
- TMEM216 (transmembrane protein 216)
- TMX1 (thioredoxin related transmembrane protein 1)
- TNFAIP8 (TNF alpha induced protein 8)
- TNFRSF10A (TNF receptor superfamily member 10a)
- TNFRSF10B (TNF receptor superfamily member 10b)
- TNFRSF10C (TNF receptor superfamily member 10c)
- TNFRSF10D (TNF receptor superfamily member 10d)
- TNFRSF11B (TNF receptor superfamily member 11b)
- TNFRSF12A (TNF receptor superfamily member 12A)
- TNFRSF1A (TNF receptor superfamily member 1A)
- TNFRSF1B (TNF receptor superfamily member 1B)

Gene set: PMC6208860-12035 2018 1036 MOESM1 ESM.docx-1-UP-regulated AD-genes 7
Study: PMC6208860
